Organism: Homo sapiens
Source: Gene Ontology annotations
Aspect: biological process
Evidence codes: IBA biological aspect of ancestor; IDA direct assay; IEA electronic annotation; ISS sequence or structural similarity

Genes annotated directly (4):
- SLC15A1 (solute carrier family 15 member 1): involved in, IDA PMID:18367661; IDA PMID:19685173; ISS; IBA; 1 more
- SLC15A2 (solute carrier family 15 member 2): involved in, IDA PMID:18367661; IDA PMID:18762712; IDA PMID:31073693; IDA (occurs in kidney) PMID:7756356; 2 more
- SLC15A3 (solute carrier family 15 member 3): involved in, IDA PMID:31073693; IBA
- SLC15A4 (solute carrier family 15 member 4): involved in, IDA PMID:29224352; IDA PMID:31073693; IBA

GO term: dipeptide import across plasma membrane
The directed movement of a dipeptide from outside of a cell, across the plasma membrane and into the cytosol.
Identifier: GO:0140206
Parent terms: is a dipeptide transmembrane transport; is a oligopeptide import across plasma membrane
